regulation of transcription, transcription factors (M213)
Homo sapiens, Blood transcription modules (Li and others, 2014)

Genes (21):
- FMR1 (fragile X messenger ribonucleoprotein 1)
- ZNF700 (zinc finger protein 700)
- SREK1 (splicing regulatory glutamic acid and lysine rich protein 1)
- CCNT2 (cyclin T2)
- STAG2 (STAG2 cohesin complex component)
- BLTP1 (bridge-like lipid transfer protein family member 1)
- PPP1R12A (protein phosphatase 1 regulatory subunit 12A)
- CLK4 (CDC like kinase 4)
- ZDHHC17 (zDHHC palmitoyltransferase 17)
- RELCH (RAB11 binding and LisH domain, coiled-coil and HEAT repeat containing)
- VCPKMT (valosin containing protein lysine methyltransferase)
- HNRNPU (heterogeneous nuclear ribonucleoprotein U)
- BDP1 (BDP1 general transcription factor IIIB subunit)
- CLK1 (CDC like kinase 1)
- MED23 (mediator complex subunit 23)
- BTAF1 (B-TFIID TATA-box binding protein associated factor 1)
- NEMF (nuclear export mediator factor)
- PTBP2 (polypyrimidine tract binding protein 2)
- ARID4B (AT-rich interaction domain 4B)
- DUSP10 (dual specificity phosphatase 10)
- CREBZF (CREB/ATF bZIP transcription factor)
